MGI Mammalian Phenotype Level 4 2024
Organism: Mus musculus
Source: Enrichr
Each entry lists genes associated with a phenotype.

Abnormal Circulating Alanine Transaminase Level MP:0001573: Egr1, Abcb4, Irf1, Dusp1, Pparg, Stat6, Trim24
Abnormal Circulating Apolipoprotein Level MP:0010332: Ces1g, Osbpl8, Bpnt1, Tm6sf2, Apob, Ilrun
Abnormal Circulating Calcium Level MP:0001562: Pthlh, Calcr, Prlr, Calca, Csf1, Ptger2, Enpp1, Fgf23
Abnormal Circulating Corticosterone Level MP:0005345: Ntrk2, Tlr2, Npy6r, Crh, Avpr1a, Nr3c1, Ucn, Serpina6
Abnormal Circulating Free Fatty Acids Level MP:0001553: Cebpb, Lipe, Plin1, Cav1, Fgf21, Ffar2, Pex2, Acss1
Abnormal Circulating Interferon Level MP:0008548: Mavs, Unc93b1, Ifng, Irf3, Oasl2, Parp9, Trim13
Abnormal Circulating Mineral Level MP:0006357: Kl, SLCO1B1, Lrp2, Enpp1, Chd7, Bbs4, Foxp2
Abnormal Circulating Tumor Necrosis Factor Level MP:0008552: Egr1, Sarm1, Lta, Arrb2, Mstn, Ticam1
Abnormal Cochlear IHC Efferent Innervation Pattern MP:0004633: Psap, Pax8, Chrna9, Slitrk6, Slc17a8, Cacna1d
Abnormal Cochlear Hair Cell Development MP:0004589: Srrm4, Myo6, Gfi1, Fgfr1, Fgf20, Nr2f1, Igf1r, Pou4f3
Abnormal Cochlear Hair Cell Inter-Stereocilial Links Morphology MP:0004577: Adgrv1, Myo15a, Cdh23, Pcdh15, Myo7a, Ush1g, Ush1c
Abnormal Cochlear Nerve Compound Action Potential MP:0004415: Otoa, Thrb, Cdh23, Klhl18, Fgfr1, Chrna9, Myo7a, Atp2b2
Abnormal Common Crus Morphology MP:0004922: Efnb2, Tbx1, Eya1, Chd7, Six1, Foxi1, Pax2
Abnormal Cornea Wound Healing MP:0020861: Ace2, Lum, Clic4, Abcb5, Bnc1, Sdc1
Abnormal Corneocyte Morphology MP:0030605: Nin, Bcl11b, St14, Krt2, CYP4F22, Grhl3, Foxn1, Pkp1
Abnormal Costal Cartilage Morphology MP:0006432: Hdac4, Stac3, Col11a1, Fstl1, Bmal1, Fbn1, Fgfr3
Abnormal Costovertebral Joint Morphology MP:0008149: Vangl2, Acvr1, Lfng, Tcf15, Ift140, Mbtd1, Psen1, Pax1
Abnormal Cranial Blood Vasculature Morphology MP:0014012: Zeb1, Commd9, Hacd2, Col4a2, Rpgrip1l, Mapk14
Abnormal Cranial Neural Crest Cell Migration MP:0012757: Efnb2, Zeb2, Tcof1, Efnb1, Specc1l, Kdr, Hoxa1
Abnormal Cranium Size MP:0010031: Bmp5, Lmna, B3glct, Ptpn11, Eif4h, Raf1
Abnormal Cutaneous Elastic Fiber Morphology MP:0008418: Efemp1, Ctsa, Scd1, Efemp2, Lox, Loxl1
Abnormal Cystic Duct Morphology MP:0009493: Shh, Rala, Ehbp1l1, Thbs1, Trappc9, Hes1, Zmynd11, Coro1c
Abnormal Dendrite Arborization Pattern MP:0021090: Frmd5, Setd1a, Hnrnph2, Adcy3, Csmd3, Atp9a, Crlf3, Inka2
Abnormal Dendritic Thin Spine Morphology MP:0020514: Frmd5, Myt1l, Nexmif, Ftsj1, Vrk2, Phf21b, Shank3, Smc3
Abnormal Dental Pulp Cavity Morphology MP:0002819: Col1a1, Ssu2, Fam20c, Dmp1, Map3k11, Dspp
Abnormal Dentate Gyrus Neuron Dendrite Morphology MP:0020335: Mir501, Gabrb3, Rbfox3, Tmem108, Hivep2, Nedd9, Pak3
Abnormal Dentin Development MP:0030542: Smpd3, Tnn, Pax9, Sp3, Fam20c, Dmp1, Notum, Agpat2
Abnormal Dorsal Spinal Root Morphology MP:0003994: Cd86, Dst, Cacna2d2, Lama4, Rab18, Ntn1, Lbx1, Runx3
Abnormal Dosage Compensation, By Inactivation Of X Chromosome MP:0010382: Cul4b, Mecp2, Ftx, Xist, Tsix, Rlim
Abnormal Drinking Behavior MP:0001422: Neurod4, Sct, Trpv4, Oxt, Ptgs1, Ptgs2
Abnormal Ear Pigmentation MP:0000015: Slc24a5, THUMPD3-AS1, Kit, Myo5a, Hps4, Polh
Abnormal Ear Shape MP:0000022: Bmp5, Ednra, Tbx1, Htt, Fgfr1, Frem2
Abnormal Ectoplasmic Specialization Morphology MP:0031389: Mkrn2, Orai1, Fyn, Rfx2, Smap2, Sox8, Nectin2
Abnormal Embryonic Autopod Plate Morphology MP:0004576: Jag2, Sfn, Cox5b, Hoxa13, Gli3, Tbx3
Abnormal Embryonic Neuroepithelium Primary Cilium Morphology MP:0013213: Dync2i2, Dynll1, Atmin, Cdk20, Intu, Cep55
Abnormal Enamel Rod Pattern MP:0002649: Slc10a7, Enam, Nectin1, Fam20a, Amelx, Mmp20
Abnormal Entorhinal Cortex Morphology MP:0006300: Reln, Gm2a, Cul3, Nr2e1, Disc1, Clcn3
Abnormal Epidermal Pigmentation MP:0009387: Slc24a5, Rps19, Gnaq, Myo5a, Rps20, Adamts9, Ikbkg
Abnormal Epidermal-Dermal Junction Morphology MP:0011159: Col17a1, Lamb3, Lama5, Lamc2, Slc27a4, Adamts10
Abnormal Exoccipital Bone Morphology MP:0000080: Tcf15, Cdx1, Ift140, Tmem107, Pcgf2, Hoxa1, Nkx3-2
